# SREBF1 (sterol regulatory element binding transcription factor 1)

Organism: Homo sapiens
Source: ChEA3 tissue library, retina
Content: genes co-expressed with the factor in samples of this tissue

Co-expressed genes (300):
WDR81, RILP, ARAF, TMEM109, AGTRAP, ATP13A1, ISOC2, SLC4A2, ERF, ALG12, PSKH1, GCAT, GPRC5C, TOM1, SYNGR2, CCDC22, PAK4, SPNS1, TSC22D4, GPAA1, GSTK1, NUCB1, COQ8B, CTDSP1, SPATA20,
WDR24, RGS14, THOP1, B9D1, IL17RC, HACL2, FAM234A, VPS18, DGCR6L, PGAP6, NAGLU, URAHP, RHBDD3, SLC35E4, HS1BP3, PLCD1, AKT2, ABCD1, ABHD14B, ARAP1, GPX4, KLHL22, COPE, XAB2, ALDH4A1,
ABCB8, WWP2, SCAMP4, TCF25, TPRN, TMEM161A, TRIM47, TMEM147, CPZ, ITPKB, TMEM51, DNM2, NLRX1, SLC7A5, ACY1, MED16, SSNA1, RAPSN, GSX2, SHISA5, GAMT, IGFALS, TEX264, CORO1B, MROH1,
UNC13D, AKR7A2, ANAPC2, TMEM205, UBXN6, BAIAP2, SLC19A1, SCARB1, TREX1, SNTA1, SLC9A8, SLC16A8, ERGIC3, PRKCSH, GSTP1, ERCC1, HSD17B14, MUL1, CNPY3, PEX11G, TNFRSF14, STIM1, MRPS18A, COMT, MYG1,
CYP2W1, TGFB1, PGLS, CYP27A1, CCDC106, ABR, ABCB9, SSR4, NADK, DCPS, DHCR7, CIC, LMF1, TSPAN10, TMEM191A, TMEM184B, PTPA, TM9SF1, YIF1A, DRG2, SYMPK, BBLN, PLXNB3, SSH3, AC007325.2,
ENTPD8, UAP1L1, DPP7, ST3GAL4, LIPE, EPHX1, KLK11, ZFPL1, ABHD4, ACOX2, RTKN, BSG, TMEM115, BMF, GPR143, SLC29A4, ZC3H3, NCKAP5L, FUOM, NUDT14, RXRA, SLC67A1, ASPG, COL9A3, RFTN1,
SCT, TMEM191B, TYR, ASPSCR1, CHID1, SCAMP3, SUMF2, HIGD2A, LARGE2, PRMT7, HLA-U, PRSS33, PRAP1, LRCOL1, RUSF1, TMEM255A, LRRN2, PTH, ZNF511-PRAP1, NAGA, PIGT, SMOX, TRAF7, GHDC, PIGQ,
PIP5K1C, ABCA2, CD276, SMIM1, TFEB, PRDM16, UPK3A, SFRP5, LRRC41, TRMT2A, NSFL1C, GDF1, NPAS1, ADAD2, CDHR5, FIS1, CTC-435M10.3, TMEM139, CRAT, EIF3G, NME4, MFRP, HAND2, ATP6V0D1, DHRS3,
HOMER3, CYB561D2, LSR, BAIAP2L2, COASY, G6PC3, SLC45A2, TMED1, PTK2B, ACP2, NUDT22, VASN, CTSD, DHRSX, CLCN7, TMEM129, SLC27A4, TMCO4, PIK3R2, MPDU1, TRAPPC2L, ADAM15, PLTP, NSMCE1, GYS1,
ST6GALNAC4, FGFRL1, CDH3, ARSA, ARSL, TTC38, TXNDC11, TMEM151A, NFIX, POLL, MAN2B1, SOX10, SERPINF2, TBC1D13, SAP30BP, AC093787.1, PIGO, CDKN1C, SKIC2, RPL37P15, CCNO, TMEM125, BTC, TMEM150A, JMJD8,
CBX3P7, OGDH, FBXW9, MAPKAPK3, NAPRT, GAS2L1P1, NECTIN2, OCA2, KCTD14, SLC5A6, ZC3H7B, SEMA4A, CLDN19, METRNL, TMC6, INO80B-WBP1, GRHPR, GBA1, CYB5R2, DDX49, AC005682.6, STX8P1, C17orf107, NCOR2, TCEA1P3,
CHADL, ECH1, FBXO6, PMEL, PEMT, TSC2, ZMYND15, RPS28, KATNA1, PTGDS, HLA-H, CCDC97, TAB1, SLC61A1, SLC25A1, CSF1R, AKT1S1, MMS19, NHERF1, TMEM120A, SERF2, CLPTM1, DNAJC4, PNKP, PODNL1
